GO term: NAD transmembrane transport
Species: Aspergillus nidulans FGSC A4
Database: Gene Ontology annotations
Description: The process in which a nicotinamide adenine dinucleotide is transported across a membrane; transport may be of either the oxidized form, NAD, or the reduced form, NADH.
Identifier: GO:0035352
Synonyms: NAD membrane transport
Parent terms: is a NAD transport; is a purine-containing compound transmembrane transport; is a nucleotide transmembrane transport
Aspect: biological process
Evidence codes: IEA electronic annotation

Genes annotated directly (1):
- pmp47 (putative peroxisomal membrane protein Pmp47): involved in, IEA
